Organism: Homo sapiens
Source: Enrichr library OMIM Expanded
Set type: genes associated with a disease
Resource: http://www.omim.org/downloads

Genes (83):
- ADCY1 (adenylate cyclase 1)
- ADCY2 (adenylate cyclase 2)
- ADCY5 (adenylate cyclase 5)
- ADORA2A (adenosine A2a receptor)
- ADRB2 (adrenoceptor beta 2)
- AHR (aryl hydrocarbon receptor)
- AIP (AHR interacting HSP90 co-chaperone)
- AKAP13 (A-kinase anchoring protein 13)
- APC (APC regulator of Wnt signaling pathway)
- ARHGEF4 (Rho guanine nucleotide exchange factor 4)
- ARNT (aryl hydrocarbon receptor nuclear translocator)
- AXIN2 (axin 2)
- BUB1 (BUB1 mitotic checkpoint serine/threonine kinase)
- CAV1 (caveolin 1)
- CAV3 (caveolin 3)
- CCND1 (cyclin D1)
- CDK1 (cyclin dependent kinase 1)
- CDX2 (caudal type homeobox 2)
- CEBPA (CCAAT enhancer binding protein alpha)
- CGA (glycoprotein hormones, alpha polypeptide)
- CREB1 (cAMP responsive element binding protein 1)
- CREBBP (CREB binding lysine acetyltransferase)
- CRHR1 (corticotropin releasing hormone receptor 1)
- CSNK2A1 (casein kinase 2 alpha 1)
- CSNK2A2 (casein kinase 2 alpha 2)
- CTBP1 (C-terminal binding protein 1)
- CTNNB1 (catenin beta 1)
- CXCR2 (C-X-C motif chemokine receptor 2)
- DCX (doublecortin)
- DRD1 (dopamine receptor D1)
- DRD2 (dopamine receptor D2)
- EGFR (epidermal growth factor receptor)
- EP300 (EP300 lysine acetyltransferase)
- FOS (Fos proto-oncogene, AP-1 transcription factor subunit)
- FUS (FUS DNA/RNA binding protein)
- GIPC1 (GIPC PDZ domain containing family member 1)
- GNAI2 (G protein subunit alpha i2)
- GNAQ (G protein subunit alpha q)
- GNAS (GNAS complex locus)
- GTF2B (general transcription factor IIB)
- HDAC2 (histone deacetylase 2)
- HMGA2 (high mobility group AT-hook 2)
- HNF1A (HNF1 homeobox A)
- HNF1B (HNF1 homeobox B)
- HNF4A (hepatocyte nuclear factor 4 alpha)
- HSP90AA1 (heat shock protein 90 alpha family class A member 1)
- IGF1R (insulin like growth factor 1 receptor)
- IQGAP1 (IQ motif containing GTPase activating protein 1)
- JAK1 (Janus kinase 1)
- JAK2 (Janus kinase 2)
- KPNA2 (karyopherin subunit alpha 2)
- LHB (luteinizing hormone subunit beta)
- LHCGR (luteinizing hormone/choriogonadotropin receptor)
- MEN1 (menin 1)
- NCOR2 (nuclear receptor corepressor 2)
- NFKB1 (nuclear factor kappa B subunit 1)
- NHERF1 (NHERF family PDZ scaffold protein 1)
- NR2F1 (nuclear receptor subfamily 2 group F member 1)
- OPRD1 (opioid receptor delta 1)
- PAFAH1B1 (platelet activating factor acetylhydrolase 1b regulatory subunit 1)
- PIK3R1 (phosphoinositide-3-kinase regulatory subunit 1)
- PLAG1 (PLAG1 zinc finger)
- POU2F1 (POU class 2 homeobox 1)
- PPARA (peroxisome proliferator activated receptor alpha)
- PPP2CA (protein phosphatase 2 catalytic subunit alpha)
- PRKACA (protein kinase cAMP-activated catalytic subunit alpha)
- PTGIR (prostaglandin I2 receptor)
- PTK2 (protein tyrosine kinase 2)
- PTPN13 (protein tyrosine phosphatase non-receptor type 13)
- PTPRK (protein tyrosine phosphatase receptor type K)
- PTPRU (protein tyrosine phosphatase receptor type U)
- RELA (RELA proto-oncogene, NF-kB subunit)
- RELN (reelin)
- RGS18 (regulator of G protein signaling 18)
- SMAD1 (SMAD family member 1)
- STAT3 (signal transducer and activator of transcription 3)
- TFAP2A (transcription factor AP-2 alpha)
- THRA (thyroid hormone receptor alpha)
- TSHB (thyroid stimulating hormone subunit beta)
- TSHR (thyroid stimulating hormone receptor)
- TUBA1A (tubulin alpha 1a)
- VIPR1 (vasoactive intestinal peptide receptor 1)
- YWHAE (tyrosine 3-monooxygenase/tryptophan 5-monooxygenase activation protein epsilon)

Gene set: lissencephaly
